Organism: Mus musculus
Source: Enrichr library Allen Brain Atlas
Set type: genes expressed above or below the brain average in a brain structure
Resource: http://www.brain-map.org/

Up-regulated or higher (301):
Sec16b, Hoxc4, Pikfyve, St8sia4, Eaf1, Angptl6, Slc39a6, Arhgap29, Ppfibp2, Crispld2, Shc4, Ctsk, Qtrt2, Ankrd61, Dipk1a, Ttc34, Asb12, Olr1, Tmem208, Zbtb40, Mier3, C12ORF71, Abca9, Hoxa2, Tsc1,
Cacna2d4, Dnai2, Pax8, Spata22, Galnt12, Nxt2, Pgpep1l, Slc40a1, Hmmr, A2m, Pigx, Tcaf2, Ints11, Slc34a2, Kcna7, Scn9a, Adamts5, Nrl, Acrbp, Thbd, En2, Agr2, Ggn, Tc2n, Tmprss4,
Uaca, Wnt16, Cln8, Sh2d4a, Nmu, C9ORF50, Jak3, Zbtb49, Slco1c1, Ebf3, Slc22a8, Asb2, Igfbp3, Aurkb, Sycp3, Ghr, Nfatc2ip, Nrm, Krt5, Ubxn10, Sdr16c5, Slc6a16, Ahnak, Sall3, Pkp1,
Fastkd1, Aldh1a2, Mpz, Sec31b, Dynlt2b, Tmem181a, Foxi2, Msgn1, Ooep, Nt5c1b, Dusp28, Mfsd1, Clec1a, Mavs, Ankrd60, Mr1, Kcna10, Siglece, Phox2a, Hoxb5, Sipa1l2, Slc25a40, Alms1, Gabrr2, Zkscan2,
Pcdh9, Pkn3, Tmprss11a, Mis18bp1, Nat9, Plxdc1, Adam32, Phf6, Caps2, Lama1, Hoxb6, Lrit2, SLCO1B3, Lhx1, 2510039O18Rik, Ak8, Cblif, Il17d, Mmrn2, C17ORF97, Brca1, Fzd4, Emp1, Trim72, Taf5,
Odf1, Lipt2, Eci2, Aspg, Tspo, Ptgfr, Hoxc9, Cdh15, Cul4b, Ywhaz, Or13d1, Lrrc52, Klk4, Ubqln2, Gen1, Trpv6, Tcirg1, Lpcat2, Tmem39a, Calu, Xpnpep2, Nmral1, C12ORF73, Adamts3, Ctrl,
Gfus, Nod1, Kat5, Cpvl, Stk36, C9ORF173, Tyw2, Rgs10, Creb3l1, Lyzl6, Or51s1, Rilp, Hoxc6, Cd300lf, Il12rb1, Stil, Pnpla5, Rnf168, Phox2b, C1ORF146, Ptprc, Prim1, Rab32, Stat5a, Itgax,
Lsp1, Plac8, Hmx1, Mybl1, Spast, Bivm, Bhmt2, Osbpl1a, Mrpl10, R3hdml, Pkn2, DEFB116, Timm17a, Dmxl1, Gja8, Rbp3, Gjb3, Trpv4, Atg14, Mbd3l1, Klkb1, Adam7, Fbxo24, Zic3, Itgb1bp2,
Plekhn1, Spint4, Mat1a, Art5, Slc25a31, Folr1, Apoa5, Ptges3l, Glipr2, Gpr87, Il1rl2, Tyms, Tmco5a, Ptch1, Otx2, Cep70, Ctnna3, Tmem225, Itpkb, Ghrh, Mybpc3, Nccrp1, Prox2, Ccdc42, Acadsb,
Vrtn, Mbnl1, Ing1, Creb3l2, Pcdhb2, Nphs2, Ido1, Or51e1, Mmp2, Scrn2, Gemin5, Klf1, Spz1, Dnmt3a, Ptpn7, Nynrin, LOC100505478, OR51T1, Hoxc5, Chrnb1, Kat2b, Nkrf, Adam9, Pkd1l3, Acbd3,
Sat2, Ebf1, Marchf3, Galr1, Tas2r138, Hoxb2, Patl2, Tie1, Tlr5, Bcl2a1a, Gpx5, Tas2r146-ps1, Timp4, Gne, Olig3, Higd1a, Sit1, Leprot, Prg3, Wfdc8, Pax7, Ccdc82, Zan, Mrrf, Pcsk4,
Rrm1, Ugt2a3, F2rl2, Col8a1, Hoxa5, C6ORF118, Dram2, Itpr2, Rad1, Kbtbd3, C16ORF58, Gpr157, Cngb3, Kcnj13, Tinag, Eif2a, Stk17b, Mto1, Kcnj1, Upp1, Zfp518a, Taar9, Samhd1, Tbc1d4, Mfap5,
Stk4

Down-regulated or lower (300):
Fam110a, Use1, Uggt2, Yju2, Ect2, Exosc7, Egfl7, C12ORF10, Dhx8, Ehd2, Tubg2, Prr12, Ccn4, Zbtb2, Hook2, Arcn1, Serbp1, Atp6v0d1, Lmbr1, Rpl11, Tomm6, Shmt1, Nedd4l, Eef1g, Katnal1,
Ccnb2, Nxt1, B3galnt1, Fkbp1a, Abhd16a, Wdr5, Rtn4rl1, Ctsh, Mrps31, Snrnp70, Tagap, Sar1a, Zmynd11, Esco1, Trappc9, Slc37a3, Mypn, Comt, Med27, Lztr1, Fam20b, Zdhhc4, Cnpy4, Chd3, Cyp17a1,
Cyc1, Wwp2, Mrps16, Prkrip1, Dolpp1, Dera, Senp6, Tbc1d8, Flad1, Gpr4, Cripto, Tmem79, Il4, Nans, Csnk1e, Dhfr, Nectin2, Mical2, Lif, Dab1, Gda, Fgf16, Stk16, Amacr, Mrpl14,
Txnrd2, Slc36a2, Pkm, Phf23, Nucks1, Mpo, Yipf5, Rcc1, Abhd14b, Nrap, Enox1, Pten, Aldh18a1, Rfc3, Mtmr10, Strc, Txndc11, Fgf3, Peli1, Dcxr, Mcrip1, Kdm5b, C5ORF30, Upb1, Cort,
Fbxw11, Pank1, Llgl2, Cog2, Fanci, Cmklr2, Tspyl1, Mettl8, Pigyl, Xylt2, Api5, Cd99l2, Dcaf12, Zfp42, Slc15a2, Dnajc4, Blk, Cybb, Bcl2l14, Rps21, Lect2, Cert1, Armc5, Atad1, Egln3,
Coro1a, Npepps, Hdac7, Slc38a10, Rad54l, Nono, Pex3, Ptgs2, Zbtb8b, Fkbp3, Dync1li1, Matn4, Cinp, Mis12, Selenok, Fbxo25, Dgkg, Rrp7a, Nme7, Dnajc10, Kdm4b, Rnasek, Rhobtb2, Sltm, Hbs1l,
Tnfrsf17, Msl1, Pecr, Angel2, Atp11b, Nck2, Psmd3, Oaf, Dctn6, Arid1b, Fermt1, Cbx7, Stat6, Kras, Nudc, Derl1, Ca4, Erp44, Eif3m, Ccnb1, C7ORF43, Proc, Armcx2, Tef, Cog8,
Phlda1, Usp4, Gng4, Nr3c1, Efcab5, Zfp410, ZNF644, Riok2, Tubgcp5, Isca1, Rnf180, Rps15, Metap1d, Nedd8, Sntg2, SERPINA1, Hook1, Tmem183a, Eef1b2, Rps3, Eif2s1, Rnpc3, Sfxn2, Apip, Pa2g4,
Ift38, Tbc1d13, Arid3b, Kbtbd4, Rtl6, Vkorc1, Setd4, Epm2aip1, Poglut2, Rab27a, Fermt2, Ltf, Twsg1, Exosc10, Zcchc9, Fbxo45, Gps1, Gnpat, Snu13, Rchy1, Rab6a, Macroh2a1, R3hdm2, Nell2, Gabrb2,
Vma22, Eif5a, Ercc8, Setdb2, Ube2h, Med29, Ropn1l, C6ORF62, Senp2, Commd3, Enpp3, Smpd4, Ube2k, Selenow, Cyp46a1, Trpt1, Spats2, Mtmr9, Cnot10, Rab24, Tmbim6, Cnot6l, Aqp3, Il18bp, Nsf,
Mtif2, Pafah1b2, Hsd17b10, St6gal2, Vps52, Lix1, Spcs1, Gamt, Trafd1, Poc1a, ZNF286A, Cdca7, Sdccag8, Flcn, Pdzd4, Vti1b, Phtf2, Tgfbr1, Cdc42ep2, Mdfi, Apba3, Atg13, Bcl2l2, Tmeff2, Gramd1a,
Bbs4, Brox, Herc1, Pprc1, Mn1, Kansl1, Alas1, Ahsa1, Fis1, Pum1, Bace2, Plpp2, Ptprn2, Borcs5, Fmo2, Ube2a, Adnp2, Anapc4, Srpx2, Dhx30, Cry2, Cox7a2, Rnf121, Ssr3, Kti12

Gene list: mantle zone of r8Ve
